GO term: positive regulation of store-operated calcium channel activity
Species: Rattus norvegicus
Database: Gene Ontology annotations
Description: Any process that activates or increases the frequency, rate or extent of store-operated calcium channel activity.
Identifier: GO:1901341
Synonyms: up regulation of store-operated calcium channel activity; up-regulation of store-operated calcium channel activity; upregulation of store-operated calcium channel activity
Parent terms: is a regulation of store-operated calcium channel activity; is a positive regulation of cation channel activity
Child terms with annotated genes: activation of store-operated calcium channel activity (2)
Aspect: biological process
Evidence codes: ISS sequence or structural similarity

Genes annotated directly (1):
- Casq1 (calsequestrin 1): involved in, ISS

Further genes annotated to more specific terms (2):
Stim1, Stimate
